Hypercalciuria
Homo sapiens, Human Phenotype Ontology gene annotations

Identifier: HP:0002150
Synonyms: Elevated urine calcium levels; Hypercalcinuria
Parent terms: is a Abnormality of urine calcium concentration

Genes with this phenotype in their diseases (66):
- NDUFAF6 (NADH:ubiquinone oxidoreductase complex assembly factor 6): Primary Fanconi renotubular syndrome (ORPHA:3337, occasional)
- SLC34A3 (solute carrier family 34 member 3): hereditary hypophosphatemic rickets with hypercalciuria (OMIM:241530, 5/5); Hereditary hypophosphatemic rickets with hypercalciuria (ORPHA:157215, very frequent)
- TNFRSF11B (TNF receptor superfamily member 11b): juvenile Paget disease (OMIM:239000, 1/1)
- CDKN1C (cyclin dependent kinase inhibitor 1C): IMAGe syndrome (OMIM:614732, 4/5)
- RFC2 (replication factor C subunit 2): Williams syndrome (ORPHA:904, frequent)
- LIMK1 (LIM domain kinase 1): Williams syndrome (ORPHA:904, frequent)
- METTL27 (methyltransferase like 27): Williams syndrome (ORPHA:904, frequent)
- CDC73 (cell division cycle 73): Parathyroid carcinoma (ORPHA:143, very frequent); Hyperparathyroidism-jaw tumor syndrome (ORPHA:99880, very frequent); Familial isolated hyperparathyroidism (ORPHA:99879, very frequent)
- BAZ1B (bromodomain adjacent to zinc finger domain 1B): Williams syndrome (ORPHA:904, frequent)
- FCGR2A (Fc gamma receptor IIa): cystic fibrosis (OMIM:219700)
- BUD23 (BUD23 rRNA methyltransferase and ribosome maturation factor): Williams syndrome (ORPHA:904, frequent)
- PIK3C2A (phosphatidylinositol-4-phosphate 3-kinase catalytic subunit type 2 alpha): oculocerebrodental syndrome (OMIM:618440)
- STX1A (syntaxin 1A): Williams syndrome (ORPHA:904, frequent)
- EIF4H (eukaryotic translation initiation factor 4H): Williams syndrome (ORPHA:904, frequent)
- GTF2IRD1 (GTF2I repeat domain containing 1): Williams syndrome (ORPHA:904, frequent)
- SLC2A9 (solute carrier family 2 member 9): Hereditary renal hypouricemia (ORPHA:94088, occasional)
- TBL2 (transducin beta like 2): Williams syndrome (ORPHA:904, frequent)
- CLCN5 (Cl-/H+ antiporter 5): X-linked recessive hypophosphatemic rickets (OMIM:300554); low molecular weight proteinuria with hypercalciuric nephrocalcinosis (OMIM:308990, 6/10); Dent disease type 1 (OMIM:300009, 20/28); 1 more
- GNA11 (G protein subunit alpha 11): Autosomal dominant hypocalcemia (ORPHA:428, very frequent)
- SLC2A2 (solute carrier family 2 member 2): glycogen storage disease due to GLUT2 deficiency (OMIM:227810, 1/3); Fanconi-Bickel syndrome (ORPHA:2088, frequent)
- KCNJ5 (potassium inwardly rectifying channel subfamily J member 5): familial hyperaldosteronism type III (OMIM:613677, occasional); Familial hyperaldosteronism type III (ORPHA:251274, occasional)
- GTF2I (general transcription factor IIi): Williams syndrome (ORPHA:904, frequent)
- AMMECR1 (AMMECR nuclear protein 1): midface hypoplasia, hearing impairment, elliptocytosis, and nephrocalcinosis (OMIM:300990)
- DNAJC30 (DnaJ heat shock protein family (Hsp40) member C30): Williams syndrome (ORPHA:904, frequent)
- TGFB1 (transforming growth factor beta 1): cystic fibrosis (OMIM:219700)
- MEN1 (menin 1): Multiple endocrine neoplasia type 1 (ORPHA:652, frequent); Familial isolated hyperparathyroidism (ORPHA:99879, very frequent)
- SLC12A1 (solute carrier family 12 member 1): Bartter disease type 1 (OMIM:601678, 5/5)
- CLDN16 (claudin 16): renal hypomagnesemia 3 (OMIM:248250, 54/58)
- FGF23 (fibroblast growth factor 23): tumoral calcinosis, hyperphosphatemic, familial, 2 (OMIM:617993, 1/1)
- HNF1B (HNF1 homeobox B): Medullary sponge kidney (ORPHA:1309, frequent)
- ELN (elastin): Williams syndrome (ORPHA:904, frequent); Williams-Beuren syndrome (OMIM:194050, 30%)
- NCF1 (neutrophil cytosolic factor 1): Williams syndrome (ORPHA:904, frequent)
- MAGED2 (MAGE family member D2): Bartter disease type 5 (OMIM:300971)
- ATP7B (ATPase copper transporting beta): Wilson disease (OMIM:277900)
- CDKN2B (cyclin dependent kinase inhibitor 2B): Multiple endocrine neoplasia type 1 (ORPHA:652, frequent)
- CLIP2 (CAP-Gly domain containing linker protein 2): Williams syndrome (ORPHA:904, frequent)
- SLC22A12 (solute carrier family 22 member 12): Hereditary renal hypouricemia (ORPHA:94088, occasional)
- KCNJ1 (potassium inwardly rectifying channel subfamily J member 1): Bartter disease type 2 (OMIM:241200, 9/9)
- GATM (glycine amidinotransferase): Primary Fanconi renotubular syndrome (ORPHA:3337, occasional)
- VPS37D (VPS37D subunit of ESCRT-I): Williams syndrome (ORPHA:904, frequent)
- INSR (insulin receptor): Donohue syndrome (ORPHA:508, occasional)
- CYP24A1 (cytochrome P450 family 24 subfamily A member 1): hypercalcemia, infantile, 1 (OMIM:143880, 10/10)
- HLA-DRB1 (major histocompatibility complex, class II, DR beta 1): sarcoidosis (OMIM:181000); Sarcoidosis (ORPHA:797, occasional)
- GCM2 (GCM transcription factor 2): Familial isolated hyperparathyroidism (ORPHA:99879, very frequent); Familial isolated hypoparathyroidism due to agenesis of parathyroid gland (ORPHA:2239, very frequent)
- RRAGD (Ras related GTP binding D): Kidney tubulopathy-dilated cardiomyopathy syndrome (ORPHA:73224, very frequent)
- ATP6V0A4 (ATPase H+ transporting V0 subunit a4): renal tubular acidosis, distal, 3, with or without sensorineural hearing loss (OMIM:602722, 7/9)
- CLCNKB (chloride voltage-gated channel Kb): Bartter syndrome type 4 (ORPHA:89938, frequent)
- ALPL (alkaline phosphatase, biomineralization associated): infantile hypophosphatasia (OMIM:241500)
- FKBP6 (FKBP prolyl isomerase family member 6 (inactive)): Williams syndrome (ORPHA:904, frequent)
- GTF2IRD2 (GTF2I repeat domain containing 2): Williams syndrome (ORPHA:904, frequent)
- TMEM270 (transmembrane protein 270): Williams syndrome (ORPHA:904, frequent)
- BTNL2 (butyrophilin like 2): Sarcoidosis (ORPHA:797, occasional)
- PTH1R (parathyroid hormone 1 receptor): Metaphyseal chondrodysplasia, Jansen type (ORPHA:33067, frequent); metaphyseal chondrodysplasia, Jansen type (OMIM:156400)
- MLXIPL (MLX interacting protein like): Williams-Beuren syndrome (OMIM:194050, 30%)
- EHHADH (enoyl-CoA hydratase and 3-hydroxyacyl CoA dehydrogenase): Primary Fanconi renotubular syndrome (ORPHA:3337, occasional)
- BSND (barttin CLCNK type accessory subunit beta): Bartter syndrome type 4 (ORPHA:89938, frequent)
- CDKN1B (cyclin dependent kinase inhibitor 1B): Multiple endocrine neoplasia type 1 (ORPHA:652, frequent)
- CFTR (CF transmembrane conductance regulator): cystic fibrosis (OMIM:219700)
- PPP2R5C (protein phosphatase 2 regulatory subunit B'gamma): Houge-Janssens syndrome 4 (OMIM:621185, 1/1)
- OCRL (OCRL inositol polyphosphate-5-phosphatase): Dent disease type 2 (OMIM:300555, 5/5); Oculocerebrorenal syndrome of Lowe (ORPHA:534, very frequent)
- CASR (calcium sensing receptor): Autosomal dominant hypocalcemia (ORPHA:428, very frequent); autosomal dominant hypocalcemia 1 (OMIM:601198, 9/20); familial hypocalciuric hypercalcemia 1 (OMIM:145980, very rare); 1 more
- PIGT (phosphatidylinositol glycan anchor biosynthesis class T): multiple congenital anomalies-hypotonia-seizures syndrome 3 (OMIM:615398); Intellectual disability-seizures-hypophosphatasia-ophthalmic-skeletal anomalies syndrome (ORPHA:369837, frequent)
- CLCNKA (chloride voltage-gated channel Ka): Bartter syndrome type 4 (ORPHA:89938, frequent)
- CLDN19 (claudin 19): renal hypomagnesemia 5 with ocular involvement (OMIM:248190, 12/12)
- ADCY10 (adenylate cyclase 10): hypercalciuria, absorptive, 2 (OMIM:143870); Idiopathic hypercalciuria (ORPHA:2197, obligate)
- SLC34A1 (solute carrier family 34 member 1): hypercalcemia, infantile, 2 (OMIM:616963, 12/15); hypophosphatemic nephrolithiasis/osteoporosis 1 (OMIM:612286); Fanconi renotubular syndrome 2 (OMIM:613388, 2/2); 2 more
